Abnormal intrahepatic bile duct morphology
Homo sapiens, Human Phenotype Ontology gene annotations

An abnormality of the intrahepatic bile duct.

Identifier: HP:0011040
Synonyms: Abnormality of the intrahepatic bile duct
Parent terms: is a Abnormal biliary tract morphology
Child terms with annotated genes: Intrahepatic biliary dysgenesis (3); Intrahepatic bile duct cysts (1); Intrahepatic biliary atresia (8); Reduced number of intrahepatic bile ducts (5); Intrahepatic bile duct dilatation (7); Fibro-obliterative bile-duct lesion (1)

Genes with this phenotype in their diseases (12):
- AKR1D1 (aldo-keto reductase family 1 member D1): Congenital bile acid synthesis defect type 2 (ORPHA:79303, occasional)
- DZIP1L (DAZ interacting zinc finger protein 1 like): Autosomal recessive polycystic kidney disease (ORPHA:731, frequent)
- IL12A (interleukin 12A): Primary biliary cholangitis (ORPHA:186, frequent)
- IL12RB1 (interleukin 12 receptor subunit beta 1): Primary biliary cholangitis (ORPHA:186, frequent)
- IRF5 (interferon regulatory factor 5): Primary biliary cholangitis (ORPHA:186, frequent)
- LMNA (lamin A/C): LMNA-related cardiocutaneous progeria syndrome (ORPHA:363618, very frequent)
- MMEL1 (membrane metalloendopeptidase like 1): Primary biliary cholangitis (ORPHA:186, frequent)
- PKHD1 (PKHD1 ciliary IPT domain containing fibrocystin/polyductin): Autosomal recessive polycystic kidney disease (ORPHA:731, frequent)
- POU2AF1 (POU class 2 homeobox associating factor 1): Primary biliary cholangitis (ORPHA:186, frequent)
- SPIB (Spi-B transcription factor): Primary biliary cholangitis (ORPHA:186, frequent)
- TNFSF15 (TNF superfamily member 15): Primary biliary cholangitis (ORPHA:186, frequent)
- TNPO3 (transportin 3): Primary biliary cholangitis (ORPHA:186, frequent)

Further genes annotated to more specific terms (22):
CC2D2A, CLDN1, DCDC2, FLT3LG, IFT56, INPP5E, JAG1, KIF3B, LMBRD1, MED12, PEX1, PEX14, PEX2, PEX5, RPGRIP1L, TCTN3, TMEM67, UGGT1, VIPAS39, VPS33B, WDR19, ZFYVE19
